Organism: Mus musculus
Source: Mouse Genome Informatics, Mammalian Phenotype annotations of single-gene genotypes

Genes whose perturbation gives this phenotype (2):
- Sik3 (SIK family kinase 3): Sik3<tm1a(EUCOMM)Hmgu>/Sik3<tm1a(EUCOMM)Hmgu>
- Tmem127 (transmembrane protein 127): Tmem127<tm1(KOMP)Wtsi>/Tmem127<tm1(KOMP)Wtsi>

Phenotype: decreased KLRG1-positive T-helper cell number
reduction in the number of CD4-positive alpha-beta T-helper cells expressing KLRG1, a marker associated with activation
Identifier: MP:0013774
Synonyms: reduced KLRG1-positive T-helper cell number
Parent terms: is a abnormal KLRG1-positive T-helper cell number
